# TEZAMPANEL

Organism: Homo sapiens
Source: Probes & Drugs

Targets (16):
- GRIA1 (glutamate ionotropic receptor AMPA type subunit 1): antagonist; biochemical pActivity 5.6; cellular pActivity 6.64; drug target
- GRIA2 (glutamate ionotropic receptor AMPA type subunit 2): antagonist; biochemical pActivity 5.51
- GRIA3 (glutamate ionotropic receptor AMPA type subunit 3): antagonist; biochemical pActivity 5.6; cellular pActivity 6.64; drug target
- GRIA4 (glutamate ionotropic receptor AMPA type subunit 4): antagonist; biochemical pActivity 5.6; cellular pActivity 6.64; drug target
- GRIK1 (glutamate ionotropic receptor kainate type subunit 1): biochemical pActivity 4.5; cellular pActivity 6.64
- GRIK2 (glutamate ionotropic receptor kainate type subunit 2): biochemical pActivity 4.5; cellular pActivity 6.64
- GRIK3 (glutamate ionotropic receptor kainate type subunit 3): biochemical pActivity 4.5; cellular pActivity 6.64
- GRIK4 (glutamate ionotropic receptor kainate type subunit 4): biochemical pActivity 4.5; cellular pActivity 6.64
- GRIK5 (glutamate ionotropic receptor kainate type subunit 5): biochemical pActivity 4.5; cellular pActivity 6.64
- GRIN1 (glutamate ionotropic receptor NMDA type subunit 1): biochemical pActivity 4.92
- GRIN2A (glutamate ionotropic receptor NMDA type subunit 2A): biochemical pActivity 4.92
- GRIN2B (glutamate ionotropic receptor NMDA type subunit 2B): biochemical pActivity 4.92
- GRIN2C (glutamate ionotropic receptor NMDA type subunit 2C): biochemical pActivity 4.92
- GRIN2D (glutamate ionotropic receptor NMDA type subunit 2D): biochemical pActivity 4.92
- GRIN3A (glutamate ionotropic receptor NMDA type subunit 3A): biochemical pActivity 4.92
- GRIN3B (glutamate ionotropic receptor NMDA type subunit 3B): biochemical pActivity 4.92
